Organism: Homo sapiens
Source: Enrichr library ARCHS4 TFs Coexp
Set type: genes whose expression correlates most with the named gene across public RNA-seq samples
Resource: http://amp.pharm.mssm.edu/archs4

Genes (299):
DGUOK, RP11-482L11.1, VENTXP4, KPNA2, BRINP1, DCP1B, RP13-608F4.5, RP5-994D16.12, EIF4E, RBM28, FKBPL, PSMD10, BNIP3P18, PGM5P2, AC115617.2, PRPF40A, ARID2, ETF1P1, RP13-638C3.6, TMTC4, OCM, ZNF678, UTF1, UBE3D, MAP1LC3BP1,
AEBP2, MYO5BP2, ETNK1, RP11-397G17.1, C5orf34, USP8P1, RP11-346J10.2, CLEC18B, ARL15, RPL22P19, RP11-10L12.2, CCNG2, CIBAR1P1, SPRYD7, TSTD3P, PAQR3, FANCL, ZNF286B, PCDHGA8, SBSPON, DONSON, RP11-361M10.3, RPS23P10, NYAP2, AC009237.8,
GABPA, MLH1, RPS7P15, OR10AD1, SEMA3E, ZNF572, RPLP1P13, TAF7, GNG8, SRBD1, VSX1, TMEM169, RP11-177B4.1, THAP5, HACE1, SPDYA, TSPAN6, RP11-681L4.2, RBMX, RP11-368M16.6, SHMT1P1, MRPL42, RP11-333E13.4, ACOXL, ODC1,
BRIX1, DIABLO, RPL23AP88, MSANTD4, ZNF419, ZNF624, DAAM1, ATPAF2, TRIM69, TBC1D23, AC087350.1, OR2T32P, IFT70B, RP11-434I12.5, C19orf67, RP11-159D12.5, LETM2, PKNOX1, PPP1R2, ZNF260, CTD-2267D19.4, PSMG2, PABPC1P7, PAIP1, PRH1-PRR4,
EEF1GP3, TTC8, COX18, RPL23AP60, IGHJ2P, WRAP53, C5orf24, CCNYL2, AC008264.4, FUBP1, RBM4B, CNIH1, CTA-440B3.1, ZNF550, H4C8, STK3, LRRC34, EXTL3, EIF4EP3, HNRNPA1L2, AC007041.2, ANKRD46, RLF, RAB33B, FAHD2P1,
RNF5P1, AP006285.1, ZBTB41, MORF4L2, ZNF221, AC156455.2, GS1-44D20.1, ASAH2B, COLGALT2, GATA4, FCF1P5, STRN3, CH17-39B16.2, AC013439.4, FHOD3, ZNF782, TMEM270, RP11-337C18.4, HRH4, PLAAT1, SCRT2, AC108039.3, RP4-635E18.9, CDKL4, MRPS31P5,
RP11-562I5.2, C1D, GRPEL2, ZMYM5, ZRSR2P1, CIBAR1, RAB36, NUP58, USP6, PCF11, AC112497.1, CHST4, GDPD1, RP11-507K13.4, RP3-454G6.2, SHISA2, SUMO2, RPL5, POLR1HASP, BRMS1L, RP11-111H13.1, PCBP2P1, MRPL50, SEC63, DTD1,
UCMA, ZNF627, SMARCE1P3, U91328.2, ZNF571, ZNF883, SOX4, CDCA4P4, BLACE, SOX11, GAL3ST3, DMRT1, CTD-2666L21.1, SBNO1, ZKSCAN4, TRIM45, RPL23AP84, ZSCAN23, PSMA6P2, TTC24, SH2D4B, SLC68A1, TRPC5OS, GTPBP4, BRIP1,
PPIL3, UBE2B, PRSS35, NKX2-8, RP11-344P13.3, CTD-2301A4.3, SUGT1, PAFAH1B3, EID2B, RAB14, CTC-559E9.6, ZSCAN1, KRT36, GXYLT1, ABCA11P, PAWR, AP006285.2, UBE2Q2P2, MICD, TRAPPC2, FAM76A, RPS2P41, FAM227B, H4C10P, RP11-341D18.6,
SEH1L, RP11-90O23.1, RPS7P7, COL24A1, PTBP2, OTUD3, RP13-93L13.1, ZNF17, CHRNA5, EPC1, RAB21, OR2B6, MAT2A, ARL13A, ACTR6, RP11-475E11.2, IKZF4, TMEM128, LRRFIP1P1, RP11-646I6.3, NR2C1, HTR1E, CNOT4, SIKE1, KRT18P57,
C21orf91, RPL23AP66, RP11-250H24.6, RP1-34B20.4, NRDE2, GLG1, ATP6V1A, PPIAP2, DUX4L28, HNRNPA1P72, PKD1L3, TAF3, KIAA0319, SS18L1, H2BC8, USF1P1, TP53BP1, SLC13A4, RP5-862P8.2, HTR2A, TIA1, RASGEF1B, OR51B8P, CTD-2647E9.1, ACVR2A,
PDE4DIPP1, ZNF597, ZNF184, RP11-305O4.2, ISOC1, B4GALT3, PAK5, DYNLT2, CTD-2206N4.4, HSBP1L1, HLA-W, MORN2, OR51I1, COQ3, RP11-212F11.1, ZWILCH, SMYD3, PLAC1, ZCCHC8, RP3-477O4.5, RNF215, GATA5, ELOA, DSCC1

Set: ZNF77 human tf ARCHS4 coexpression
